GO term: 2-dehydropantoate 2-reductase activity
Species: Candida albicans SC5314
Database: Gene Ontology annotations
Description: Catalysis of the reaction: (R)-pantoate + NADP+ = 2-dehydropantoate + H+ + NADPH.
Identifier: GO:0008677
Parent terms: is a oxidoreductase activity, acting on the CH-OH group of donors, NAD or NADP as acceptor
Aspect: molecular function
Evidence codes: IBA biological aspect of ancestor; IEA electronic annotation

Genes annotated directly (2):
- CAALFM_C105990CA (uncharacterized protein): enables, IEA
- CAALFM_C505140WA (2-dehydropantoate 2-reductase): enables, IEA; IBA
